# negative regulation of interferon-alpha production (GO:0032687)

Organism: Homo sapiens
Source: miEAA, GO Annotations indirect mature

microRNAs (73):
hsa-let-7c-5p, hsa-miR-106a-5p, hsa-miR-1251-3p, hsa-miR-1272, hsa-miR-1273h-5p, hsa-miR-1343-5p, hsa-miR-149-3p, hsa-miR-1825, hsa-miR-1827, hsa-miR-194-5p, hsa-miR-19a-3p, hsa-miR-20a-5p, hsa-miR-26b-5p, hsa-miR-302c-3p, hsa-miR-30b-3p, hsa-miR-30c-1-3p, hsa-miR-30c-2-3p, hsa-miR-3122, hsa-miR-3150a-3p, hsa-miR-3175, hsa-miR-3190-5p, hsa-miR-340-3p, hsa-miR-34a-5p, hsa-miR-3675-3p, hsa-miR-3689a-3p,
hsa-miR-3689b-3p, hsa-miR-3689c, hsa-miR-377-3p, hsa-miR-381-3p, hsa-miR-3913-5p, hsa-miR-3926, hsa-miR-3929, hsa-miR-4293, hsa-miR-4478, hsa-miR-450a-1-3p, hsa-miR-4649-3p, hsa-miR-4667-5p, hsa-miR-4684-5p, hsa-miR-4700-5p, hsa-miR-4717-3p, hsa-miR-4728-5p, hsa-miR-4786-5p, hsa-miR-485-5p, hsa-miR-487a-3p, hsa-miR-503-3p, hsa-miR-520f-3p, hsa-miR-539-3p, hsa-miR-548c-3p, hsa-miR-548s, hsa-miR-6089,
hsa-miR-6513-5p, hsa-miR-665, hsa-miR-6763-5p, hsa-miR-6771-3p, hsa-miR-6779-5p, hsa-miR-6780a-5p, hsa-miR-6785-5p, hsa-miR-6788-5p, hsa-miR-6799-5p, hsa-miR-6808-5p, hsa-miR-6825-5p, hsa-miR-6827-3p, hsa-miR-6849-3p, hsa-miR-6883-5p, hsa-miR-6884-5p, hsa-miR-6893-5p, hsa-miR-7106-5p, hsa-miR-7160-5p, hsa-miR-8089, hsa-miR-887-5p, hsa-miR-939-5p, hsa-miR-940, hsa-miR-98-5p
